# miR-208-3p (seed UAAGACG)

Organism: Homo sapiens
Source: TargetScanHuman 8.0
Method: default predictions from seed matches in 3' UTRs; a lower score predicts stronger repression

Members: hsa-miR-208a-3p AUAAGACGAGCAAAAAGCUUGU; hsa-miR-208b-3p AUAAGACGAACAAAAGGUUUGU

Cumulative weighted context++ score -0.4 or lower (8):
UBE2V2, LIN28B, PDCD4, PHLDA2, STC1, ETS1, ELAVL4, CSNK2A2

Score from -0.4 to -0.2 (70):
ABI1, AHCYL1, ANKS1B, APC, ARGLU1, BHLHE41, CDCA4, CDKN1A, CELF2, CHSY3, CISD2, CNKSR2, DCAF12, DGCR8, EBF1, EIF3J, EIF4A2, EIF4E3, EIF4G2, EYA4, FAM110B, FNIP1, FOXG1, FOXP2, FZD8,
GABRA1, GATA4, GLYR1, GXYLT1, H2AZ1, HNRNPC, HOXD10, IRX5, KDM7A, KIF5B, LRCH2, LRRTM1, MED13, MED7, MICOS10, MTF2, MTX3, NRARP, NRIP1, OSBPL1A, PACS2, PPP6C, PRKAR1A, PTAR1, PTPRG,
PURB, QKI, RAB5C, REEP1, RIMS1, SCN2B, SECISBP2L, SH3BP5, SHCBP1, SIX1, SNRK, SOS2, SOX4, SOX5, SOX6, TESK2, TSPAN12, VAV3, YBX1, ZNF516

Score weaker than -0.2, or not scored (133):
AGO3 ANKRD13C ANKRD40 ARID2 ARID5B ASB7 ATAD1 ATRN BCL11B BNC2 BTG1 C1D C6orf120 CCDC71L CDC27 CDC6 CDH2 CDK14 CELSR1 CFL2 CHD9 CLYBL CNTNAP5 COL4A3 COLQ
CREBZF DDX3X DDX3Y DERL2 DYRK2 E2F3 EEA1 EFNB1 EIF5 ELAVL2 EML4 ENAH EPHA3 EPHA5 FAM168B FAXC FBXO42 FEM1C FKBP5 FNDC3A FZD4 GJA9 GPBP1 H3-3B HDAC4
HIC2 HNRNPA2B1 HOOK3 HOXD9 HP1BP3 IL1RAPL1 INO80 INSIG1 INSR KCNN3 KCTD16 KLF7 KLHL15 KPNA3 LCOR LRP6 LRRC8A MAP3K2 MAPK6 MEIS1 MMP16 MTMR3 MYCBP MYH10 NAV2
NLK NOCT NOVA1 PCDH7 PDE10A PIP5K1C POGZ PPM1D PPP3CB PTBP2 PTPDC1 PTPN4 RAB11FIP4 RAB21 RAB3C RANBP9 RBMS3 RFX7 RNF114 RNF115 RNF145 RNF152 RYBP SATB1 SCN4A
SCRN1 SHISA6 SLC24A2 SLC41A1 SLC45A4 SNX2 SP3 SP9 SPNS2 SRCIN1 SRPK2 SYAP1 TACC1 TBC1D22B TCF12 TGFBR1 THRA TLE4 TMBIM6 TRIM13 TRIM67 TSHZ2 UBN2 USP24 USP47
VCPIP1 VKORC1L1 WDR41 XKR4 ZDHHC2 ZEB2 ZIC3 ZSWIM6
